Disease: Mental Retardation, X-Linked 19
Species: Homo sapiens
Database: DisGeNET, all sources
UMLS: C0796225
Class: Disease or Syndrome

Score 0.3 or more (1):
RPS6KA3

Score 0.1 to 0.3 (2):
- DLG3 (discs large MAGUK scaffold protein 3)
- GDI1 (GDP dissociation inhibitor 1)

Score below 0.1, mostly text-mined (4):
AFF2, PQBP1, IL1RAPL1, ARX
